# Hypoinsulinemia

Organism: Homo sapiens
Source: Human Phenotype Ontology gene annotations

A decreased concentration of insulin in the blood.

Genes with this phenotype in their diseases (22):
- ABCC8 (ATP binding cassette subfamily C member 8): MODY (ORPHA:552, frequent); Transient neonatal diabetes mellitus (ORPHA:99886, very frequent)
- AKT2 (AKT serine/threonine kinase 2): hypoinsulinemic hypoglycemia and body hemihypertrophy (OMIM:240900, 3/3)
- APPL1 (adaptor protein, phosphotyrosine interacting with PH domain and leucine zipper 1): MODY (ORPHA:552, frequent)
- BLK (BLK proto-oncogene, Src family tyrosine kinase): MODY (ORPHA:552, frequent)
- CEL (carboxyl ester lipase): MODY (ORPHA:552, frequent)
- DMXL2 (Dmx like 2): Polyendocrine-polyneuropathy syndrome (ORPHA:453533, occasional)
- GCK (glucokinase): MODY (ORPHA:552, frequent)
- HNF1A (HNF1 homeobox A): MODY (ORPHA:552, frequent)
- HNF4A (hepatocyte nuclear factor 4 alpha): MODY (ORPHA:552, frequent)
- HYMAI (hydatidiform mole associated and imprinted): Transient neonatal diabetes mellitus (ORPHA:99886, very frequent)
- INS (insulin): MODY (ORPHA:552, frequent)
- KCNJ11 (potassium inwardly rectifying channel subfamily J member 11): MODY (ORPHA:552, frequent); Transient neonatal diabetes mellitus (ORPHA:99886, very frequent)
- KLF11 (KLF transcription factor 11): MODY (ORPHA:552, frequent)
- NAB2 (NGFI-A binding protein 2): Solitary fibrous tumor (ORPHA:2126, very rare)
- NEUROD1 (neuronal differentiation 1): MODY (ORPHA:552, frequent)
- PAX4 (paired box 4): MODY (ORPHA:552, frequent); maturity-onset diabetes of the young type 9 (OMIM:612225, 1/1)
- PCSK1 (proprotein convertase subtilisin/kexin type 1): obesity due to prohormone convertase I deficiency (OMIM:600955, 1/1)
- PDX1 (pancreatic and duodenal homeobox 1): MODY (ORPHA:552, frequent)
- PLAGL1 (PLAG1 like zinc finger 1): Transient neonatal diabetes mellitus (ORPHA:99886, very frequent)
- RNF125 (ring finger protein 125): Tenorio syndrome (OMIM:616260, 1/6)
- STAT6 (signal transducer and activator of transcription 6): Solitary fibrous tumor (ORPHA:2126, very rare)
- ZFP57 (ZFP57 zinc finger protein): Transient neonatal diabetes mellitus (ORPHA:99886, very frequent)

Identifier: HP:0040216
Parent terms: is a Abnormal circulating insulin concentration
